positive regulation of histone modification (GO:0031058)
Saccharomyces cerevisiae, YeastEnrichr library GO Biological Process 2018

Set type: genes annotated to a Gene Ontology biological process

Genes (12):
SET2, GRX3, GRX4, YOR338W, ASF1, BUR2, FUN19, XBP1, SET1, HIR3, VPS75, ADA2
